Transcription factor: TERF1 (telomeric repeat binding factor 1)
Species: Homo sapiens
Database: ChEA3, ReMap ChIP-seq library
Content: genes near the strongest ChIP-seq peaks of the factor, merged over experiments

Putative targets (1454):
TRAF3IP3 THEMIS2 MIR7850 RN7SL121P PCBP1-AS1 LINC01816 C1orf74 SLC25A19 ARL6IP5 TRABD2A TMSB10 RNU6-1224P TMEM131L SP110 RN7SL387P UBA3 DENND3 RAB11FIP1 DCTPP1 RHOH RN7SL441P MT-TG MT-ND3 MT-TR MT-ND4L
MT-CO3 TMEM107 MT-ND4 MT-ATP6 MT-ATP8 MT-TK SMAD3 MT-TH MT-CO2 MT-TS2 MT-TD MT-TS1 MT-TL2 MT-ND5 LIME1 MT-CO1 MT-TY TNFRSF13B MT-TC MT-TN MT-TA MT-TW LINC01063 SNORD118 MT-ND2
MT-TM MT-TQ MT-TI ORAI2 TCTN1 CXCR5 MT-ND1 MT-TL1 ODF1 AHNAK BORCS6 PCBP1 MT-ND6 BFSP2-AS1 MT-TE MT-CYB DUSP16 ZHX2 NRROS PIGX SEPHS2 CD70 MT-RNR2 MT-TV E2F2
ANKRD16 VAMP2 UBC MT-TT RREB1 FBH1 MT-TP MIR5188 SLC2A4RG MT-RNR1 MT-TF DUSP22 MIR4668 DIPK1A RHOQ ATP6V1E2 RNU6-497P SNORA80C RNU4ATAC14P ILDR1 GDI2 LINC02363 B4GALT3 H4C7 H3C7
ST3GAL2 HIC1 H4C6 SNORA1B ADORA2A SUSD6 LINC01353 MIR548O H2BC9 LINC01348 CD37 KCNN4 PPOX LINC02090 RNU6-1262P MIR4799 RNU6-563P C12orf57 RNU7-1 FLOT2 H1-3 MBD2 NFKBIA RNA5SP69 NDUFS2
PTPN6 SNORA37 LINC02694 IRF1 RMC1 USP21 ADAMTS4 CKAP4 PER1 EEIG1 SMIM14 MIF4GD MIR6747 IKBKE-AS1 TNFSF9 TCP11L2 RN7SL499P MHENCR RNU6-970P NFX1 GMEB2 SEC24D RN7SKP9 MIR212 CD22
BCL2A1 PLEK RNU6-927P SELPLG UFC1 MIR132 ELOVL5 KIAA0513 LNCTAM34A MIR619 PLEKHG2 DHRS13 MAP2K2 RN7SL709P ZNF367 RNU6-761P SIPA1L3 H3C6 EYA3 UTS2R TUBB4A MYH9 APOBEC3H RPS16 WDR87
RNU7-11P SPRY4-AS1 UBAC2 UBAC2-AS1 SUPT5H IKZF1 GPR68 MIR4530 RNU7-169P RCSD1 RNU7-94P LSM7 SPPL2B WEE1 SPRY4 NCOA3 MIR5196 RLN3 CDCA7L RN7SKP193 ADAM10 FCER2 MIR4505 MIR34A RN7SL672P
RN7SL473P RNU6-176P RASSF5 MIR612 GRB2 MIR3678 DKKL1 DEDD LNPEP H3-3B ST7-AS1 H2AC8 H2BC8 AP1G1 TEAD2 MIR21 RNU6-960P ST7-OT4 ZNF771 SCML4 ZFP36 CASP8AP2 UNK SLC16A10 MIR4738
IL27RA RN7SL600P BRF2 CCDC163 MMACHC ST7 RIPOR1 SYNPO2 MIR4732 PLAU MIR144 RN7SL692P GGA3 LINC02455 PRCD MIR451A MRPS7 IPO7 RNU6-938P PNRC1 SZRD1 CARINH GTF2I FBXO42 TBC1D2B
LYN IGSF6 SH2D7 GIPR CASP6 EEF1G SRSF10 LINC02129 CHMP5 BAK1 BAG1 MIR623 RNU6-23P RNU6-196P FICD RN7SL336P MALAT1 RNU6-1005P CHD9 BTG2-DT CYB5R3 ATN1 RNA5SP46 MTRES1 SP140
MAFF BTG2 PPTC7 H4C5 SEL1L3 ADAM22 MDN1 RNU6-450P SMG6-IT1 SCIMP CHIT1 RNU6-535P SMIM20 MYO18A PLEKHF2 MAP3K8 NEDD8 GMPR2 NEDD8-MDP1 GLTP LINC01554 MTCL2 WDFY4 GOLPH3 TRIO
KCNA2 KDM8 FCER1G LINC02332 RHBDF2 STAT4 CYB5D1 MAP3K3 ADAMTSL4-AS1 SLC38A2 SLC6A16 ARHGAP31 MINDY2 ATP5MGL CARM1 PANDAR ID3 RN7SKP226 FFAR1 INPP4A LINC02132 P4HA1 PLA2G6 CAMP MIR150
CCL22 RAB8A TESK2 SLC7A6 MPZL1 C10orf55 PRKCB MIR4257 TUBG1 FAM78A MIR4514 MESD CDKN1A RIN1 H2BC7 TINF2 CCR5 H2AC7 CX3CL1 SNORD35B RETREG3 SELL LINC00298 MDP1 SUB1
RPS11 MBP CAPZB TNFRSF17 STIM1 LINC01039 TLNRD1 LINC02265 URAD FAM174B STK17B GP1BA ANXA2R TEX19 RN7SL123P FCGRT APOA2 IL12RB1 NACC1 RNA5SP239 LINC02280 DAD1 RN7SL272P MIR4492 RAF1
TRPV4 TRMT1 RN7SL363P DDIT4-AS1 MIR4497 MIR4687 H3C4 IL40 HSH2D ABALON RN7SL470P RHOG TAPBPL TOMM40L MAST3 RN7SL200P TMEM88 CD27-AS1 PTPN1 H3C8 FYTTD1 ACSL1 MIR5187 MS4A12 MIR642A
IQSEC1 DDIT4 PRDX1 RFX1 MYCBP FAM222B CLYBL LINC02413 BCYRN1 CPOX COPS7A CDX2 UNC119B NR1I3 LAMC1 HSP90AB1 ERAL1 RN7SL156P ZBTB38 AGFG2 CCDC88B TBC1D7 OVCA2 RN7SL836P CHMP4A
CD68 MIR3143 RN7SKP127 TNIP3 F11R MIR5571 SIGLEC10 TSTD1 STARD7 H2AC12 ZDHHC7 SNORD35A RNU6-470P H2BC12 MTMR12 SNORD34 H2BC10 ADAMTSL4 SNORA67 RNF122 SNORD33 STARD7-AS1 IGLV4-3 INPP5D IGLV3-1
SNORD32A IGLL5 ITGB7 SNORD10 TXLNB CCM2 INSIG1 RBM27 TRAC RN7SL652P LARS1 MIR6883 ITPKB-IT1 PLEKHA2 RASSF3 RNU6-378P LINC02324 LINGO3 GPBP1 MIR200CHG TMEM242 IGFLR1 CNBD2 RPL13A SNORA48
IRF6 MAP3K5 TRIM14 MIR7155 FCMR SSH1 ZC3H12D RNF167 CYGB LINC00426 STAMBPL1 SLC25A11 MIR200C PFDN2 NIT1 SEPTIN1 TRAJ1 PIP4K2A LINC02530 MIR548P FLT3LG TRAF4 CHD1-DT RNU1-88P CFAP161
USP33 USP4 EIF4A1 MLEC TLCD1 LINC02422 PSAP MIR548C TRAJ2 QPRT CHD1 PSENEN SEMA4D SNORA74B IGLV3-19 U2AF1L4 MIR141 UBALD2 MIR4647 ILF3 TRAJ3 ILF3-DT IGLJ1 PAN2 IL23A
RN7SL303P CCDC198 ZNF184 DDX39A KHDC1 BRMS1 MIR3200 LRCH1 TRAJ4 RIC1 ACY3 CD248 CNPY2 C20orf181 MCL1 ARL4D ITPKB-AS1 MIR6769B C15orf40 HNRNPM PKN1 PABIR1 ABHD4 IGLC1 CD79A
WBP2 RPL18 SPHK2 RN7SL174P PRCP MEF2D SLC7A6OS PRMT7 IGLV3-21 H4C9 TRAJ5 CD27 ZSWIM6 RNU6-1003P H4C4 MIR3945 SLC35B2 TRAPPC5 RPL27 CLEC12A TRAJ12 TRAJ11 TRAJ10 TRAJ9 TRAJ7
TRAJ6 DAO ABR RNU6-1137P LINC00336 LINC02539 BCL2L1 SMARCC1 MPDU1 RAB31 DUSP5 MYLK3 TRIB3 MIR6774 HNRNPL EML2 SERPINB9P1 SMAD7 TRAJ13 CNNM4 LDHA GASAL1 TSTD3P STAT3 CCDC177
PLEKHO2 CDC42SE2 NEDD9 MEPCE HVCN1 E2F5 USP45 SDC1 ZCWPW1 MRPL53 CEP350 NEK7 NPIPB2 SPATA21 PCP4L1 SNX29 TRAJ14 RFC2 IL10 PISD MIR4710 TMC6 IRF4 LYL1 GALC
CALHM4 ZNF785 RNF125 RBPJ SLAMF1 SFMBT1 LIN37 EIF1 RNU6-1 SACK1E RCN3 RN7SL734P C19orf84 FBXW4 ZDHHC18 HSP90AA1 WDR20 NEK8 USF1 RNA5SP248 TMC8 PNRC2 NAA25 MIR6797 IFNAR2
AFF1 GLRX MIR3142HG RHOBTB2 CLEC12A-AS1 TBX10 RN7SL28P TIGD3 TMEM9B SNHG16 LGR6 IFI35 TMEM9B-AS1 MIR6812 MIR4466 SCAND1 TRAJ16 RN7SL36P ATPAF2 GLRX3 CENPM USP3 GID4 TBC1D10B NUDT8
SNORD1C GPR15 AURKB PDIK1L LINC00910 B4GAT1 MYL11 ZNF48 TSSK4 EHD4-AS1 C1orf220 XXYLT1-AS2 VAMP1 MPV17L2 BCL9L UPK2 SLC37A1 IGLJ2 DYNLT2B DTNBP1 TM4SF19-AS1 TTC39C VNN2 UNC13D RNU6-190P
NBPF1 RSPH1 MIR3159 CASP8 PDCD4 SCAMP4 CSAD DHPS RNU6-710P MIR6822 ADAT3 MIR4700 ZNF740 LIM2 IRF8 BIRC2 RNU6-180P SNORD1B DENND1C RNU1-108P RNU6-835P PDCD4-AS1 FGR CHD8 NR2F6
IL21R NINJ2 NIN IGLC2 SNORD1A SNRPG CDC42-IT1 TRAJ17 KLHDC9 SCARNA12 CTCF TUT1 IL2RB TTC31 MTA3 KHDRBS1 RRAGC CD180 LINC02387 HPS3 TRAJ61 CXCL16 ZMYND15 CDK5RAP1 ZFYVE9
MIR6076 KCNG3 SIPA1L1 MIR3142 CCDC142 TRAJ59 IGLV3-22 SH3GL1 H2AC11 PEAK3 OXA1L RNU6-859P TRAJ18 DBP HSPBP1 TNFRSF8 LINC02412 RNU2-4P RNU6-919P EML2-AS1 RBCK1 KYAT1 SMG7-AS1 NIPSNAP3B TRAJ58
SMG7 TRAJ19 H2BC11 SREBF2 TRDC TRDV3 BHLHA15 RDH11 ZNF175 PDE4A IGLJ3 RXFP4 RN7SL416P ACTB ALDH2 ZNF627 PSMC3IP UBE2I ELOF1 CLEC17A RN7SL337P RN7SL842P RIPK3 ITGB2-AS1 TRAJ57
MIR5690 MIR3945HG TMEM109 GCA GPR157 LRRC8A LINC01277 GSR IFIH1 PTP4A2 MED11 RN7SL688P TOR3A KHDC4 HEXD TLDC2 BCL2L15 TEC RNY4P16 SAA2 SAA2-SAA4 RNA5SP333 TRAJ56 TMED10 DYNLT4
TRAJ20 ICAM2 ADD1 IGLC3 ZNF101 RN7SL116P LINC02579 SCARNA2 IFITM3 NLRP3 SPN MIR3137 AXIN1 BRSK1 AGAP2 C19orf53 OGFOD3 NECAP2 MIR1181 CUEDC1 ANKRD33B-AS1 PLK3 BTBD19 SNORD4B IFT56
SLC15A4 TRAJ21 FFAR3 MED29 ARHGEF1 CHRNE KASH5 MOGS IKBKE SYF2 PAF1 F12 TRAPPC3L SPACA4 GJA9 TRAJ54 TRAJ53 TRAJ52 TRAJ50 TRAJ49 TRAJ48 TRAJ47 TRAJ46 TRAJ45 TRAJ44
TRAJ43 TRAJ42 PSMA6 RAB3A ARHGAP22 TNFRSF13C RN7SL153P KMT2B SNORD42A STIM2 LCP2 RNU6-35P PDCD1LG2 ARHGAP9 PPP1R35 ENO3 TRAJ22 PIGT MIR4425 NDUFS3 SPRYD4 STX10 STMN3 MIR330 RASA3
IER2 IGLV11-55 PTPMT1 IER5 RNASEH2B PLAAT2 ARID1B CIITA LINC02470 CELF1 PPP2R2A ABHD16B TNFSF13 SENP3 SENP3-EIF4A1 EML4 MRS2 IGLV6-57 IGLV2-23 NFKBIE APBB1IP RTEL1 TRAJ41 RN7SL820P LINC01754
FAM3C BATF3 ATP10D ZNF688 ZNF580 DENND4A ATP13A1 PDCD10 MIR4285 PTPN13 NDUFV1 NSD1 MIP DUSP2 POU2F2 RNASEH2B-AS1 MIR593 MARS1 EHD4 LINC02044 TRAJ26 TRAJ25 TRAJ24 TRAJ23 NDUFV1-DT
TBC1D22A TRIM7 BCAS1 IFITM1 ITGAL RNU7-38P SYNGR2 WDR83OS MFAP5 MAPK10 RDH12 ZNF497 RNA5SP473 SERPINI1 FFAR2 PRDX5 TRMT112 DCP1A UIMC1 RN7SL346P PRR7 ZNF346 LY9 NUB1 RNU6-1271P
ZNF581 JSRP1 USP28 ASPHD2 EID3 OAZ1 CASP10 PSMC6 TRDJ3 GALK1 CCR6 ZNF784 GALNT1 SOX15 PLA2G4E-AS1 N4BP1 PFN1 RAB19 VTI1B CREBRF KDM4C MCEMP1 ATXN1L IST1 CDC37
ELAPOR1 LMNB1 CREBL2 ZNF837 POLI ACADS SNORD4A ZNF589 NFKBIZ RAB5IF LMNB1-DT KLF2 ANP32E RNU2-17P TLR10 TRAJ40 RBM47 IGLJ4 SLC37A3 RNF145 SLC7A7 CFAP276 PRPF19 CITED4 SERPINB9
TRAJ27 AMN DCTD MRPL52 ARHGAP30 SLC3A2 SNHG1 TRAJ39 TRAJ38 TRAJ37 TRAJ36 RN7SL288P CHAF1A CDH15 SNORD25 SIAH2 RAB12 PPP1R12C RNU6-823P SNORD26 PHB2 CYCS ZNF614 ZCCHC3 SNORD27
RNA5SP104 TRAJ28 MYL4 ACAP1 SCAANT1 TRABD EMG1 SNORD28 PRR7-AS1 EIF4G3 NCAPH NEURL4 ABCC10 RNA5SP112 TRAJ35 ADCY4 CHD3 RAB5B CYS1 PMEL MED15 MIR378I PTCD2 KLHL22 RANBP3
SLTM DTX1 MIR4645 RNU6-340P NADK ZNF672 GPR141 EPDR1 ECE1 LINC02427 SNORD30 NAA38 EDEM1 RILPL2 THAP9 BCAS3 TNFSF14 C20orf96 TRAJ34 STK10 RPS19 C1orf162 PIF1 TIMCC TP53INP1
PIM1 STT3A RAMAC RNU2-60P SNORD22 SCARNA1 HOMER2 CDC42 CCR2 MRPS27 LINC01962 THAP9-AS1 CDC42BPG RN7SL334P ZBTB46 TRAJ33 TRANK1 RN7SL236P PGS1 VPS37B MIR4756 SNX22 TRAJ29 IGLJ5 ARHGAP17
MIDEAS RTEL1-TNFRSF6B GCSAM RNU6-390P SEC31A DNAH3 LDAF1 GPR183 CD55 CD2BP2 PMVK IFI30 SYNJ2-IT1 SSR2 RN7SL369P FLII TRAJ32 MRI1 MAP4 STT3A-AS1 HEXD-IT1 CYFIP2 RFC3 SRPK2 ECSCR
SH2B2 TRAJ30 REEP5 ANKRD49 MARK3 MRE11 RABGGTA ACSS1 F5 RN7SL788P RUBCN SIAH2-AS1 TRDJ2 TRAF1 MKNK2 B3GNT7 TRAJ31 TPD52L2 ENO2 RNA5SP158 CCDC117 LINC02397 SLC16A5 MIR25 CYTH1
UGCG MIR7975 MIR93 BBIP1 SHOC2 SLAMF6 SHISA5 RNU6-1274P MIR106B RN7SL98P MIR152 ACTR3 OSBPL11 HS1BP3-IT1 NECTIN4 SNHG15 MAP2K5 BCAS4 USP24 HAPLN2 TGM1 MACC1 NIPSNAP3A ISG20 CAMK2G
TMF1 IL19 ALOX12-AS1 RNASEK RNASEK-C17orf49 BACC1 NRSN2-AS1 TRPV2 ARID3B TM9SF1 KSR1 IGLV3-25 CHST11 CCND3 MIEF2 TTI2 ECHDC1 CRY2 RPL11 SLC9A8 CELA1 LDLR DIDO1 ZFAND6 BTN3A2
RCAN3 COPZ2 SNORD13 BSDC1 OAS1 RNU6-148P GID8 DEGS1 GNPDA1 TSPAN31 RNU6-246P MARCHF9 CEP250 FCHSD2 RN7SL621P FMNL1 CLEC2D ZMIZ2 DAAM1 WBP1 TAF8 TREX1 PBXIP1 GDF5 IZUMO4
PTPN22 TSPYL6 ZNF217 KDELR1 SH3BP5 DENND5A TRDJ4 ZNF80 SLAMF7 H2AJ SCNN1D PPCDC MIR1289-1 PLA1A MOB4 PLXDC1 RNU6-487P FBXW11 ACP3 LEUTX TMEM132A SNORD42B SLC35H1 TIMELESS SYK
SLC29A1 ADGRG5 LINC02902 MOB3A NRF1 NRSN2 SOX12 MIR6726 MIR3665 SLAIN1 RNU6-516P RNF157 MCOLN2 SKIL CARHSP1 FAM110D PSMB7 FAM234A ADRM1 NDUFB7 FCSK RPS5 RN7SL606P NFYC-AS1 PNP
AP4M1 SNORA9 RNA5SP165 SIGMAR1 SOCS3 CDK4 CXXC5-AS1 CCDC106 WDR83 ADRB1 SLC12A6 HSPD1 MAN2B1 MIR195 RPA1 MCM7 RAE1 FAM8A1 NELFCD MIR3925 SMYD4 MIR4659A FBXO34 ATP5PD SRP9
ATP6V1F NDST1-AS1 TLR9 GALT TLR3 C17orf107 RAB35 IGIP NDST1 MIR497 SNORA80E TP53TG5 HGD CAP1 ITPRIPL1 FLNC-AS1 CCDC32 ALPK2 NFYC CCDC102A RNU5B-4P MIR597 MIR5194 MYO9B MTA2
RFFL VMA22 DNAH17-AS1 IMP4 MIR6780B LINC01152 HAUS8 PPIB MGST3 MIR4754 TRIM55 CNPY4 SEC24A TAF6 S1PR4 PTP4A1 VWA8 RMDN1 CPNE3 LGALS3 JADE1 MIR4422HG H4C8 PTAFR GRK6
SPNS3 ZC3HAV1L RN7SL328P PDZK1 CS IGLJ6 LINC01588 GPR65 TMEM131 MIR6886 CA11 EEF2 CCL17 A1BG SHISA8 COPS6 CLCN3 NEK1 ARL5C SAA1 TMEM167B PSMB5 PKD2L1 CD44 CDR2L
ITGB2 RNU6-454P VOPP1 SH3BP5L FNBP1 GTPBP8 PAPOLA UBE2N SCAF4 CCDC97 SMCHD1 ILRUN UBXN8 ATP13A3-DT MIR148A RNU1-15P UBALD1 MIR34AHG SEPTIN2 SUFU LINC01634 RNU6-1299P SACK1C DCLRE1B SAR1B
PIP4P1 RNA5SP334 MAPKBP1 TWF2 AP4B1 MIR3124 SPINT1-AS1 FAM204A ZC3HAV1 RNU6-991P RNU6-393P AFTPH RNU5E-6P LDHD SLC35E1 MCTP2 CDK2 TASOR2 RNU6-781P RN7SL254P CHAF1B CYRIB INO80B-WBP1 SCARB1 ADAM19
TRIM41 RIMS4 CAGE1 MIR497HG
